Structure: 4th branchial arch endoderm
Species: Mus musculus
Database: Alliance of Genome Resources curated wild-type expression
Identifier: EMAPA:16769
Parent terms: is a branchial arch endoderm; part of 4th branchial arch
Aspect: anatomical structure

Genes expressed here (3):
- Isl1 (ISL1 transcription factor, LIM/homeodomain): (TS18, immunohistochemistry) PMID:18985716
- Larp1 (La ribonucleoprotein 1, translational regulator): (TS17, RNA in situ) PMID:10878606
- Nkx2-6 (NK2 homeobox 6): (TS16, RNA in situ) PMID:9486544
